Organism: Mus musculus
Source: Mouse Genome Informatics, Mammalian Phenotype annotations of single-gene genotypes

Genes whose perturbation gives this phenotype (4):
- Bmpr1b (bone morphogenetic protein receptor, type 1B): Bmpr1b<tm1Kml>/Bmpr1b<tm1Kml> PMID:11416163
- Kpna1 (karyopherin subunit alpha 1): Kpna1<tm1.2Yyo>/Kpna1<tm1.2Yyo> PMID:21371262
- Lef1 (lymphoid enhancer binding factor 1): Lef1<tm1Rug>/Lef1<tm1Rug> PMID:22792274
- Timp1 (tissue inhibitor of metalloproteinase 1): Timp1<tm1Pds>/Timp1<tm1Pds> PMID:15084483

Phenotype: abnormal endometrial gland development
aberrant formation or incomplete differentiation of the simple or branched tubular glands found in the mucus membrane of the uterus
Identifier: MP:0013400
Synonyms: abnormal uterine gland development; endometrial gland dysgenesis; uterine gland dysgenesis
Parent terms: is a abnormal reproductive system development; is a abnormal endometrial gland morphology; is a abnormal gland development
